Foxp3+ regulatory T cell_Bile duct_Human
Homo sapiens, Harmonizome dataset CellMarker Gene-Cell Type Associations

Foxp3+ regulatory T cell cell from Bile duct tissue from Human (CellMarker)

Set type: cell type
Association: gene-cell type associations by data aggregation
Measurement: association by data aggregation

Genes (14):
- CD4 (CD4 molecule)
- IFNG (interferon gamma)
- FOXP3 (forkhead box P3)
- GZMK (granzyme K)
- LAIR2 (leukocyte associated immunoglobulin like receptor 2)
- TNFRSF18 (TNF receptor superfamily member 18)
- CD40LG (CD40 ligand)
- CD3D (CD3 delta subunit of T-cell receptor complex)
- GZMH (granzyme H)
- IL2RA (interleukin 2 receptor subunit alpha)
- CTLA4 (cytotoxic T-lymphocyte associated protein 4)
- CD69 (CD69 molecule)
- GZMA (granzyme A)
- TIGIT (T cell immunoreceptor with Ig and ITIM domains)
